Organism: Homo sapiens
Source: ChEA3, ARCHS4 co-expression library
Content: the 300 genes whose expression follows the factor's most closely across public RNA-seq samples

Co-expressed genes (300):
KRT8P12, EEF1DP1, MAPK7, RPL23AP71, SPON2, RPL12P4, PTMA, RNF125, RPL12P1, SNRPF, MAGEE1, EEF1DP2, SLIRP, EDF1, HSPE1, PIN4P1, TIMM8B, SNRPG, SSBP1, SNRPD1, NDUFB4, NDUFB6, ATP5MF, LSM3, TMEM258,
EEF1E1, H2AZ1, RPF2, COX6A1, COXFA4, NDUFS5, PET100, COX17, RPL15, RAN, MRPS21, PSMA4, PSMA2, PSMB5, PFDN4, TOMM5, KNOP1, NOP10, POLR2F, SNRPC, FKBP3, LSM5, NDUFAB1, EXOSC8, SNRPE,
TXNDC17, MRPL51, SNRPD2, TRMT112, POLR2I, MRPS18C, GINS2, ATP5PO, COX16, EXOSC7, TIMM13, UQCC5, COPS9, ROMO1, GTF2A2, SUMO2, ATP5MK, ERVMER34-1, UQCC2, COX7B, GJD4, NUDT16L1, RPL41, LARP7, NME1,
POLR3G, UBE2T, MRPL13, RBX1, TMEM97, ANAPC11, MRPL22, NDUFAF4, RPL36AP13, CKS1B, DPY30, NDUFA6, TLN1, MINK1, LDHB, SURF2, SINHCAF, RPL22L1, SGTA, MIPEP, GMNN, PTMAP1, TMA7, GCSH, PCLAF,
DNM2, ILF2, HDAC2, SNRPD3, PDCD5, SUMO1, TSLIG1, SARNP, TBCA, COX7A2, NDUFA12, ATP5IF1, TERF1, HELLS, UQCR10, THYN1, UBE2V2, TXN2, SRP14, CKS2, SSB, MND1, NHP2, ACAT2, HAUS1,
RPL39L, USP44, ATP5ME, APEX1, POLR2K, RPL36, COA4, JPT1, ATP5MC1, SEM1, SMIM26, NDUFB3, NDUFB8, MEA1, MRPL36, MRPL20, RPS14, NDUFA7, NDUFC2-KCTD14, COA3, GTF3C6, DNAJC19, SRP9, RPL15P18, MYH9,
NR6A1, L1TD1, BCCIP, RBM8A, SNRPB2, UQCRQ, CENPW, HMGN3, RPS11P5, SF3B6, COX7C, MRPL50, DGUOK, MRPL27, NDUFA2, HMGB1, RALGDS, RPS19, ABRACL, PAFAH1B3, MRPL21, HIKESHI, BOLA3, PSMA3, VRK1,
PFDN2, CENPN, COX6B1, ATP5MG, TRMT10C, HINT1, MRPL39, POLR2L, CNIH4, SNU13, NDUFA13, ARL2, BEX3, RNASEH2A, CDC123, UBE2N, SUPT6H, TMSB15A, TGOLN2, TIMM10, ZFP42, PICALM, MAD2L1, UBL5, MESD,
RPL37, TAOK2, PRICKLE4, CHCHD1, PPP1R9B, MRPL47, COX20, EXOSC3, IMMP1L, TPRKB, RPS27L, ELOB, NDUFC1, NUCB1, MRPL57, CRIPTO, PAICS, ZNF738, GRINA, MALSU1, BANF1, EHBP1L1, POMP, CWC15, POLR2G,
RPL35A, INPPL1, MRPL42, NCR3, SNRNP25, FOSL2, RPL21, PSMB2, POU5F1B, CIC, ATXN7L3, PARK7, RPP21, RPS26P31, LSM7, ENY2, NDUFA3, CDC42BPB, MGAT4B, FBRS, RPP30, SS18L2, NDUFAF2, CACYBP, NDUFB1,
KGD4, NPM1, PRDX3, NUTF2, MRPL32, RPL3P2, LASP1, MRPL33, ANXA11, SNRPN, PPIL1, SDF4, MSH2, MAGOHB, PAM16, FAM120A, MYO9B, DMAC1, LAMP1, MPRIP, PPP6R1, NUP37, ATP5MC2, TIMCC, RPL34,
PLEKHM2, ADSL, MTF2, RPL26L1, CXADR, SEC61G, PHPT1, NUDT1, PSMB1, WDTC1, CISD1, MRPL14, ASB6, ADD1, ARL3, BRIX1, MIS18A, PTRHD1, PAK1IP1, TPI1, MRPL11, PSMD14, UPF1, RFC4, TCEAL8

Transcription factor: ZNF232 (zinc finger protein 232)
